Mbnl1
Mus musculus, miEAA, NPInter precursor

microRNAs (4):
- mmu-mir-100
- mmu-mir-125b-2
- mmu-mir-3069
- mmu-mir-677
